Organism: Homo sapiens
Source: Harmonizome dataset Sanger Dependency Map Cancer Cell Line Proteomics
Set type: cell line
Association: gene-cell line associations by differential expression of genes across cell lines
Measurement: protein expression by mass spectrometry

Higher abundance (98):
- ACYP1 (acylphosphatase 1)
- ADNP (activity dependent neuroprotector homeobox)
- ARG2 (arginase 2)
- ARHGAP30 (Rho GTPase activating protein 30)
- BCL7A (BAF chromatin remodeling complex subunit BCL7A)
- BLM (BLM RecQ like helicase)
- BRD2 (bromodomain containing 2)
- C12orf57 (chromosome 12 open reading frame 57)
- CBX5 (chromobox 5)
- CD109 (CD109 molecule)
- CELF1 (CUGBP Elav-like family member 1)
- CFAP47 (cilia and flagella associated protein 47)
- CHAF1A (chromatin assembly factor 1 subunit A)
- CHAF1B (chromatin assembly factor 1 subunit B)
- CHD4 (chromodomain helicase DNA binding protein 4)
- CHD5 (chromodomain helicase DNA binding protein 5)
- CHD8 (chromodomain helicase DNA binding protein 8)
- CPSF2 (cleavage and polyadenylation specific factor 2)
- CRNKL1 (crooked neck pre-mRNA splicing factor 1)
- CTNNBL1 (catenin beta like 1)
- DDX17 (DEAD-box helicase 17)
- DDX23 (DEAD-box helicase 23)
- EED (embryonic ectoderm development)
- EFTUD2 (elongation factor Tu GTP binding domain containing 2)
- EHMT1 (euchromatic histone lysine methyltransferase 1)
- EHMT2 (euchromatic histone lysine methyltransferase 2)
- EMG1 (EMG1 N1-specific pseudouridine methyltransferase)
- ENO2 (enolase 2)
- FABP5P11 (fatty acid binding protein 5 pseudogene 11)
- GGH (gamma-glutamyl hydrolase)
- GPSM1 (G protein signaling modulator 1)
- GPSM2 (G protein signaling modulator 2)
- GTF2A2 (general transcription factor IIA subunit 2)
- GTF3C1 (general transcription factor IIIC subunit 1)
- HDAC2 (histone deacetylase 2)
- HNRNPH1 (heterogeneous nuclear ribonucleoprotein H1)
- ISY1 (ISY1 spliceosome associated protein)
- KDM1A (lysine demethylase 1A)
- LOC102723897 (WASH complex subunit 1 pseudogene)
- MBTD1 (mbt domain containing 1)
- METTL3 (methyltransferase 3, N6-adenosine-methyltransferase complex catalytic subunit)
- MLF2 (myeloid leukemia factor 2)
- MORC2 (MORC family CW-type zinc finger 2)
- MTA1 (metastasis associated 1)
- NCOA5 (nuclear receptor coactivator 5)
- NECAP1 (NECAP endocytosis associated 1)
- NSMCE4A (NSE4A component of SMC5/6 complex)
- PEX5 (peroxisomal biogenesis factor 5)
- PLS3 (plastin 3)
- POLDIP3 (DNA polymerase delta interacting protein 3)
- PPIG (peptidylprolyl isomerase G)
- PRPF19 (pre-mRNA processing factor 19)
- PRPF38A (pre-mRNA processing factor 38A)
- PRPF6 (pre-mRNA processing factor 6)
- PRTFDC1 (phosphoribosyl transferase domain containing 1)
- PSMF1 (proteasome inhibitor subunit 1)
- PTMS (parathymosin)
- RAB2B (RAB2B, member RAS oncogene family)
- RBM10 (RNA binding motif protein 10)
- RBM39 (RNA binding motif protein 39)
- RECQL (RecQ like helicase)
- RING1 (ring finger protein 1)
- RNA5SP422 (RNA, 5S ribosomal pseudogene 422)
- RPRD1B (regulation of nuclear pre-mRNA domain containing 1B)
- SAP30 (Sin3A associated protein 30)
- SART1 (spliceosome associated factor 1, recruiter of U4/U6.U5 tri-snRNP)
- SF3A2 (splicing factor 3a subunit 2)
- SF3A3 (splicing factor 3a subunit 3)
- SF3B1 (splicing factor 3b subunit 1)
- SF3B2 (splicing factor 3b subunit 2)
- SF3B6 (splicing factor 3b subunit 6)
- SIN3A (SIN3 transcription regulator family member A)
- SMARCD1 (SWI/SNF related BAF chromatin remodeling complex subunit D1)
- SMC6 (structural maintenance of chromosomes 6)
- SNRNP200 (small nuclear ribonucleoprotein U5 subunit 200)
- SRSF1 (serine and arginine rich splicing factor 1)
- SRSF3 (serine and arginine rich splicing factor 3)
- SSRP1 (structure specific recognition protein 1)
- STAT2 (signal transducer and activator of transcription 2)
- STXBP1 (syntaxin binding protein 1)
- SUDS3 (SIN3A corepressor complex component SDS3)
- SUPT16H (SPT16 homolog, facilitates chromatin remodeling subunit)
- SVIP (small VCP interacting protein)
- TARDBP (TAR DNA binding protein)
- TCF20 (transcription factor 20)
- TIA1 (TIA1 cytotoxic granule associated RNA binding protein)
- TOX4 (TOX high mobility group box family member 4)
- TPI1 (triosephosphate isomerase 1)
- TUBB2B (tubulin beta 2B class IIb)
- USP5 (ubiquitin specific peptidase 5)
- WDR5 (WD repeat domain 5)
- WIZ (WIZ zinc finger)
- YTHDF3 (YTH N6-methyladenosine RNA binding protein F3)
- ZGPAT (zinc finger CCCH-type and G-patch domain containing)
- ZNF219 (zinc finger protein 219)
- ZNF326 (zinc finger protein 326)
- ZNF384 (zinc finger protein 384)
- ZNF462 (zinc finger protein 462)

Lower abundance (99):
ABL2, ACTA1, AGFG1, ALG5, ANXA10, APOA1, ATL3, ATP5IF1, ATP6AP2, C11orf58, C5orf15, CAMK4, CANX, CAST, CD44, CDH26, COG7, CTSC, CXCR4, DECR1, DHRS13, DIMT1, DUSP12, EI24, ERGIC1,
ERGIC3, ETHE1, FADD, FAM174A, FAM184B, FHOD1, FTH1, GHITM, GLUL, GM2A, GNB4, GYG1, HMGN5, HOOK3, IER3IP1, ITGA4, KCNN4, KIAA1217, LAMTOR1, LAMTOR2, LAMTOR5, LAT2, LOC105369582, LOC105373020, LPP,
M6PR, MCCC2, MED11, MRPL52, MRRF, MTDH, MTERF3, MUC1, NDUFAF2, OCLN, PALS1, PARP4, PBK, PBX3, PGM5, PIK3R4, PLIN3, PNKD, PNPLA6, PPIC, PRADC1, PXMP4, QKI, RAI14, RHOC,
SEC11A, SKA2, SLC25A10, SLC27A2, SLC39A11, SLU7, SNAP23, SORBS1, SPATS2L, STOML2, SUCLG2, TIMM21, TM9SF2, TMED9, TMEM192, TYSND1, UQCC3, USO1, VDAC1, VWA8, YBEY, YBX3, YIPF5, ZFC3H1

Gene set: NCI-H2171
cell line derived from Small Cell Lung Carcinoma Metastasis (Cell Model Passports, SIDM00733)
Link: https://cellmodelpassports.sanger.ac.uk/passports/SIDM00733
